Organism: Canis lupus familiaris
Source: Gene Ontology annotations
Aspect: molecular function
Evidence codes: IEA electronic annotation

Genes annotated directly (2):
- SLC11A1 (solute carrier family 11 member 1): enables, IEA
- SLC11A2 (solute carrier family 11 member 2): enables, IEA

Further genes annotated to more specific terms (37):
SLC39A4 SLC30A8 MCOLN2 SLC46A3 SLC31A1 SLC39A10 SLC25A37 SLC30A4 SLC39A9 SLC39A11 SLC30A7 SLC39A2 A0A8I3PXB4 SLC30A3 SLC30A10 SLC30A9 SLC25A28 MCOLN1 ATP7B SLC39A7 SLC39A8 SLC30A6 SLC30A1 TRPM7 SLC39A12
SLC40A1 ATP7A SLC31A2 TMEM165 SLC39A1 SLC30A2 SLC39A13 SLC39A6 SLC39A3 SLC39A5 SLC30A5 SLC39A14

GO term: transition metal ion transmembrane transporter activity
Enables the transfer of transition metal ions from one side of a membrane to the other. A transition metal is an element whose atom has an incomplete d-subshell of extranuclear electrons, or which gives rise to a cation or cations with an incomplete d-subshell. Transition metals often have more than one valency state. Biologically relevant transition metals include vanadium, manganese, iron, copper, cobalt, nickel, molybdenum and silver.
Identifier: GO:0046915
Parent terms: is a metal ion transmembrane transporter activity
Child terms with annotated genes: copper ion transmembrane transporter activity (6); iron ion transmembrane transporter activity (8); manganese ion transmembrane transporter activity (4); zinc ion transmembrane transporter activity (26); silver ion transmembrane transporter activity (1); cadmium ion transmembrane transporter activity (2); cobalt ion transmembrane transporter activity (1); nickel cation transmembrane transporter activity (1)
